Organism: Homo sapiens
Source: DSigDB
Evidence: ChEMBL activity

Targets (5):
- CYP2C9 (cytochrome P450 family 2 subfamily C member 9)
- CYP1A2 (cytochrome P450 family 1 subfamily A member 2)
- CYP2C19 (cytochrome P450 family 2 subfamily C member 19)
- CYP2D6 (cytochrome P450 family 2 subfamily D member 6 (gene/pseudogene))
- CYP3A4 (cytochrome P450 family 3 subfamily A member 4)

Compound: Leuprorelin
